Organism: Macaca mulatta
Source: Gene Ontology annotations
Aspect: cellular component
Evidence codes: IEA electronic annotation

Genes annotated directly: located in, IEA (21):
- PDXP (pyridoxal phosphatase)
- EPHA2 (EPH receptor A2)
- RAP2A (RAP2A, member of RAS oncogene family)
- PLEK2 (pleckstrin 2)
- ANTXR1 (ANTXR cell adhesion molecule 1)
- DPP4 (dipeptidyl peptidase 4)
- SH3BP1 (SH3 domain binding protein 1)
- PDPN (podoplanin)
- CD44 (CD44 molecule)
- KCNA2 (potassium voltage-gated channel subfamily A member 2)
- FAP (fibroblast activation protein alpha)
- ITGB3 (integrin subunit beta 3)
- VASP (vasodilator stimulated phosphoprotein)
- APC2 (APC regulator of WNT signaling pathway 2)
- ITGAV (integrin subunit alpha V)
- CSPG4 (chondroitin sulfate proteoglycan 4)
- PLXND1 (plexin D1)
- NCKAP1 (NCK associated protein 1)
- SYNE2 (spectrin repeat containing nuclear envelope protein 2)
- SLC39A6 (solute carrier family 39 member 6)
- RAB40B (RAB40B, member RAS oncogene family)

GO term: lamellipodium membrane
The portion of the plasma membrane surrounding a lamellipodium.
Identifier: GO:0031258
Parent terms: is a cell projection membrane; is a leading edge membrane; part of lamellipodium
